Organism: Homo sapiens
Source: Probes & Drugs

Targets (5):
- ADRA1A (adrenoceptor alpha 1A): biochemical pActivity 6.33
- ADRA1B (adrenoceptor alpha 1B): biochemical pActivity 6.33
- ADRA1D (adrenoceptor alpha 1D): biochemical pActivity 6.33
- DRD2 (dopamine receptor D2): biochemical pActivity 6.12
- HTR1A (5-hydroxytryptamine receptor 1A): biochemical pActivity 7.64; cellular pActivity 7.64

Compound: PD133462
